Organism: Drosophila melanogaster
Source: Alliance of Genome Resources disease annotations
Evidence codes: IEA electronic annotation

Associated genes (3):
- CG31431 (uncharacterized protein): implicated via orthology, IEA based on Fgfrl1 (Mmu)
- Letm1 (Leucine zipper and EF-hand containing transmembrane protein 1): implicated, CEA (P{GD2208}unspecified) PMID:20026556 | implicated via orthology, IEA based on MDM38 (Sce), YLH47 (Sce)
- NSD (Nuclear receptor binding SET domain protein): implicated via orthology, IEA based on Nsd2 (Mmu)

Disease: Wolf-Hirschhorn syndrome
A chromosomal deletion syndrome that is characterized by distinct craniofacial features, hypotonia and intellectual disability and has material basis in a hemizygous deletion of chromosome 4p16.3.
Identifier: DOID:0050460
Synonyms: 4p deletion syndrome; 4P PARTIAL MONOSOMY SYNDROME; 4p- Syndrome; CHROMOSOME 4p16.3 DELETION SYNDROME; chromosome 4p deletion syndrome; Chromosome 4p Monosomy
Parent terms: is a chromosomal deletion syndrome; is a Multiple Abnormalities
